Organism: Rattus norvegicus
Source: Gene Ontology annotations
Aspect: biological process
Evidence codes: ISO sequence orthology; ISS sequence or structural similarity

Genes annotated directly (1):
- Ccr2 (C-C motif chemokine receptor 2): involved in, ISS; ISO

GO term: negative regulation of eosinophil degranulation
Any process that stops, prevents, or reduces the rate of eosinophil degranulation.
Identifier: GO:0043310
Synonyms: down regulation of eosinophil degranulation; down-regulation of eosinophil degranulation; downregulation of eosinophil degranulation; negative regulation of eosinophil granule exocytosis
Parent terms: is a negative regulation of myeloid leukocyte mediated immunity; is a negative regulation of leukocyte degranulation; is a regulation of eosinophil degranulation; is a negative regulation of immune response
Regulates: negatively regulates eosinophil degranulation
